primary coenzyme Q10 deficiency 8
Homo sapiens, Alliance of Genome Resources disease annotations

A primary coenzyme Q10 deficiency that has material basis in an autosomal recessive mutation of the COQ7 gene on chromosome 16p12.3.

Identifier: DOID:0070245
Synonyms: coenzyme Q10 deficiency-8; COQ10D8
Parent terms: is a coenzyme Q10 deficiency disease
Evidence codes: IAGP association of genotype and phenotype; IEA electronic annotation

Associated genes (1):
- COQ7 (coenzyme Q7, hydroxylase): implicated, IAGP | implicated via orthology, IEA based on CAT5 (Sce)
